Organism: Homo sapiens
Source: Harmonizome dataset TISSUES Curated Tissue Protein Expression Evidence Scores
Set type: tissue
Association: protein-tissue associations by integrating evidence from manual literature curation
Measurement: association by literature curation

Genes (23):
- PTPRN (protein tyrosine phosphatase receptor type N)
- ISL1 (ISL LIM homeobox 1)
- PDX1 (pancreatic and duodenal homeobox 1)
- GLP1R (glucagon like peptide 1 receptor)
- NKX6-1 (NK6 homeobox 1)
- SOX13 (SRY-box transcription factor 13)
- VAPA (VAMP associated protein A)
- ICA1 (islet cell autoantigen 1)
- CACNA1D (calcium voltage-gated channel subunit alpha1 D)
- ABCC8 (ATP binding cassette subfamily C member 8)
- IGF2BP2 (insulin like growth factor 2 mRNA binding protein 2)
- NEK7 (NIMA related kinase 7)
- AGTRAP (angiotensin II receptor associated protein)
- SCGN (secretagogin, EF-hand calcium binding protein)
- SPTLC2 (serine palmitoyltransferase long chain base subunit 2)
- GAD2 (glutamate decarboxylase 2)
- PLA2G6 (phospholipase A2 group VI)
- PFKP (phosphofructokinase, platelet)
- ECI2 (enoyl-CoA delta isomerase 2)
- GAD1 (glutamate decarboxylase 1)
- ABAT (4-aminobutyrate aminotransferase)
- HTATIP2 (HIV-1 Tat interactive protein 2)
- MAZ (MYC associated zinc finger protein)

Gene list: pancreatic islet
Irregular microscopic structures scattered throughout the pancreas and comprising its endocrine part (the endocrine pancreas). In humans, they are composed of at least four types of cells: the alpha cells, which secrete glucagon; the beta cells, which are the most abundant and secrete insulin; the delta cells, which secrete somatostatin; and the PP cells, which secrete pancreatic polypeptide. Degeneration of the beta cells, whose secretion (insulin) is important in carbohydrate metabolism, is the major cause of type I diabetes mellitus. (BRENDA Tissue and Enzyme Source Ontology, BTO_0000991)
